Retinal Dystrophy, Juvenile Cataracts, and Short Stature Syndrome
Rattus norvegicus, Rat Genome Database disease ontology annotations

Identifier: DOID:9000849
Synonyms: RDH11-RELATED CONDITION; RETINITIS PIGMENTOSA-JUVENILE CATARACT-SHORT STATURE-INTELLECTUAL DISABILITY SYNDROME
Parent terms: is a syndrome; is a cataract; is a fundus dystrophy; is a Growth Disorders
Evidence codes: ISO sequence orthology

Genes annotated directly (1):
- Rdh11 (retinol dehydrogenase 11): ISO from OMIM
